Organism: Rattus norvegicus
Source: miEAA, KEGG mature

microRNAs (6):
- rno-let-7a-5p
- rno-miR-181d-3p
- rno-miR-290
- rno-miR-1-3p
- rno-miR-145-5p
- rno-miR-30c-5p

microRNA set: Olfactory transduction
